gamma-tubulin complex
Xenopus tropicalis, Gene Ontology annotations

A multiprotein complex composed of gamma-tubulin and other non-tubulin proteins. Gamma-tubulin complexes are localized to microtubule organizing centers, and play an important role in the nucleation of microtubules. The number and complexity of non-tubulin proteins associated with these complexes varies between species.

Identifier: GO:0000930
Parent terms: is a protein-containing complex; part of microtubule organizing center
Child terms with annotated genes: gamma-tubulin ring complex (3)
Aspect: cellular component
Evidence codes: IBA biological aspect of ancestor; IEA electronic annotation

Genes annotated directly (1):
- tubg1 (tubulin gamma 1): part of, IEA

Genes annotated directly: part of, IBA (6):
bloc1s2, tubgcp2, tubgcp3, tubgcp4, tubgcp5, tubgcp6

Further genes annotated to more specific terms (2):
- mzt1 (mitotic spindle organizing protein 1)
- mzt2b (mitotic spindle organizing protein 2B)
